# Atypical Teratoid Rhabdoid Tumor

Organism: Homo sapiens
Source: DisGeNET, all sources
Class: Neoplastic Process

Score 0.3 or more (1):
SMARCB1

Score 0.1 to 0.3 (1):
- TP53 (tumor protein p53)

Score below 0.1, mostly text-mined (82):
- LIN28A (lin-28 RNA binding posttranscriptional regulator A)
- CCND1 (cyclin D1)
- MYC (MYC proto-oncogene, bHLH transcription factor)
- PROM1 (prominin 1)
- BRAF (B-Raf proto-oncogene, serine/threonine kinase)
- TSPO (translocator protein)
- CHRM3 (cholinergic receptor muscarinic 3)
- EWSR1 (EWS RNA binding protein 1)
- NF2 (NF2, moesin-ezrin-radixin like (MERLIN) tumor suppressor)
- SMARCA4 (SWI/SNF related BAF chromatin remodeling complex subunit ATPase 4)
- SPP1 (secreted phosphoprotein 1)
- HMGA2 (high mobility group AT-hook 2)
- CLDN6 (claudin 6)
- LIN28B (lin-28 RNA binding posttranscriptional regulator B)
- ACACA (acetyl-CoA carboxylase alpha)
- ACTB (actin beta)
- ADA (adenosine deaminase)
- ATM (ATM serine/threonine kinase)
- BCL2 (BCL2 apoptosis regulator)
- BTF3 (basic transcription factor 3)
- CNN1 (calponin 1)
- TIMM8A (translocase of inner mitochondrial membrane 8A)
- EGFR (epidermal growth factor receptor)
- EREG (epiregulin)
- EZH2 (enhancer of zeste 2 polycomb repressive complex 2 subunit)
- F3 (coagulation factor III, tissue factor)
- F8 (coagulation factor VIII)
- MTOR (mechanistic target of rapamycin kinase)
- H2AX (H2A.X variant histone)
- HTC2 (hypertrichosis 2 (generalized, congenital))
- IGF1 (insulin like growth factor 1)
- IGF1R (insulin like growth factor 1 receptor)
- CXCL8 (C-X-C motif chemokine ligand 8)
- INSR (insulin receptor)
- CD99 (CD99 molecule (Xg blood group))
- MYCN (MYCN proto-oncogene, bHLH transcription factor)
- NPM1 (nucleophosmin 1)
- PIK3CA (phosphatidylinositol-4,5-bisphosphate 3-kinase catalytic subunit alpha)
- PIK3CB (phosphatidylinositol-4,5-bisphosphate 3-kinase catalytic subunit beta)
- PIK3CD (phosphatidylinositol-4,5-bisphosphate 3-kinase catalytic subunit delta)
- PIK3CG (phosphatidylinositol-4,5-bisphosphate 3-kinase catalytic subunit gamma)
- PIP (prolactin induced protein)
- SERPINF2 (serpin family F member 2)
- PLK1 (polo like kinase 1)
- MAP2K7 (mitogen-activated protein kinase kinase 7)
- RHD (Rh blood group D antigen)
- RPL5 (ribosomal protein L5)
- RPL10 (ribosomal protein L10)
- SHH (sonic hedgehog signaling molecule)
- SMARCA1 (SNF2 related chromatin remodeling ATPase 1)
- TAGLN (transgelin)
- TBX1 (T-box transcription factor 1)
- CNTN2 (contactin 2)
- TBX5 (T-box transcription factor 5)
- TEAD4 (TEA domain transcription factor 4)
- TLE1 (TLE family member 1, transcriptional corepressor)
- TYR (tyrosinase)
- VIM (vimentin)
- XRS (X-ray sensitivity)
- MLRL (Myeloid leukemia-related gene (myeloid tumor suppressor))
- BMS1 (BMS1 ribosome biogenesis factor)
- CXCL13 (C-X-C motif chemokine ligand 13)
- RASSF1 (Ras association domain family member 1)
- FBXW11 (F-box and WD repeat domain containing 11)
- SUN2 (Sad1 and UNC84 domain containing 2)
- GPKOW (G-patch domain and KOW motifs)
- CD274 (CD274 molecule)
- PID1 (phosphotyrosine interaction domain containing 1)
- PRDM16 (PR/SET domain 16)
- MAP1LC3B (microtubule associated protein 1 light chain 3 beta)
- PHF5A (PHD finger protein 5A)
- CHDM (Chordoma)
- SMIM10L2A (small integral membrane protein 10 like 2A)
- MIRLET7B (microRNA let-7b)
- MIR142 (microRNA 142)
- MIR155 (microRNA 155)
- MIR221 (microRNA 221)
- MIR34A (microRNA 34a)
- SMIM10L2B (small integral membrane protein 10 like 2B)
- MIR601 (microRNA 601)
- LINC01672 (long independently transcribed non-coding RNA 1672)
- PERCC1 (proline and glutamate rich with coiled coil 1)

UMLS: C1266184
